GO term: protein insertion into ER membrane
Species: Danio rerio
Database: Gene Ontology annotations
Description: The process that results in incorporation of a protein into an endoplasmic reticulum (ER) membrane. It depends on specific topogenic sequences of amino acids that ensure that a protein acquires the proper orientation during its insertion into the ER membrane.
Identifier: GO:0045048
Synonyms: integral ER membrane protein localization; integral ER membrane protein positioning; localization of protein in ER membrane; positioning of protein in ER membrane; protein insertion into endoplasmic reticulum membrane; protein-endoplasmic reticulum insertion
Parent terms: is a protein insertion into membrane; part of endoplasmic reticulum organization; part of protein localization to organelle
Child terms with annotated genes: protein insertion into ER membrane by stop-transfer membrane-anchor sequence (7); tail-anchored membrane protein insertion into ER membrane (12); multi-pass transmembrane protein insertion into ER membrane (5)
Aspect: biological process
Evidence codes: IBA biological aspect of ancestor; IEA electronic annotation; ISS sequence or structural similarity

Genes annotated directly (4):
- ccdc47 (coiled-coil domain containing 47): involved in, ISS
- get3 (guided entry of tail-anchored proteins factor 3, ATPase): involved in, IEA
- get4 (guided entry of tail-anchored proteins factor 4): involved in, IEA; IBA
- tram1 (translocation associated membrane protein 1): involved in, IBA

Further genes annotated to more specific terms (15):
- mmgt1 (membrane magnesium transporter 1)
- tmem147 (transmembrane protein 147)
- ubl4a (ubiquitin like 4A)
- nomo (nodal modulator)
- emc3 (ER membrane protein complex subunit 3)
- camlg (calcium modulating ligand)
- emc4 (ER membrane protein complex subunit 4)
- ncln (nicalin)
- emc10 (ER membrane protein complex subunit 10)
- tmco1 (transmembrane and coiled-coil domains 1)
- emc2 (ER membrane protein complex subunit 2)
- emc6 (ER membrane protein complex subunit 6)
- bag6l (BCL2 associated athanogene 6, like)
- emc7b (ER membrane protein complex subunit 7b)
- get1 (guided entry of tail-anchored proteins factor 1)
